Set: kidney morphogenesis
Species: Danio rerio
Database: FishEnrichr library Phenotype GeneRIF Predicted zscore
Set type: genes predicted for the term from their co-expression with genes already linked to it

Genes (82):
- ahctf1 (AT-hook containing transcription factor 1)
- ajuba (ajuba LIM protein)
- amotl2a (angiomotin like 2a)
- aspm (assembly factor for spindle microtubules)
- aurka (aurora kinase A)
- axin1 (axin 1)
- bmb (brambleberry)
- bmp15 (bone morphogenetic protein 15)
- buc (bucky ball)
- ca15b (carbonic anhydrase 15b)
- caprin2 (caprin family member 2)
- cdc25b (cell division cycle 25B)
- cdc6 (cell division cycle 6 homolog (S. cerevisiae))
- cdh1 (cadherin 1, type 1, E-cadherin (epithelial))
- cdt1 (chromatin licensing and DNA replication factor 1)
- chd7 (chromodomain helicase DNA binding protein 7)
- cldnb (claudin b)
- cnot8 (CCR4-NOT transcription complex, subunit 8)
- cnp (2',3'-cyclic nucleotide 3' phosphodiesterase)
- csnk1da (casein kinase 1, delta a)
- ctnna1 (catenin alpha 1)
- cxadr (CXADR cell adhesion molecule)
- cyp11a1.1 (cytochrome P450 family 11 subfamily A member 1, tandem duplicate 1)
- ddx39ab (DExD-box helicase 39Ab)
- dnmt1 (DNA methyltransferase 1)
- dock1 (dedicator of cytokinesis 1)
- dtl (denticleless E3 ubiquitin protein ligase adapter)
- dvl2 (dishevelled segment polarity protein 2)
- ephb4b (eph receptor B4b)
- esco2 (establishment of sister chromatid cohesion N-acetyltransferase 2)
- ezh2 (enhancer of zeste 2 polycomb repressive complex 2 subunit)
- fgfr1a (fibroblast growth factor receptor 1a)
- flii (FLII actin remodeling protein)
- galnt3 (UDP-N-acetyl-alpha-D-galactosamine:polypeptide N-acetylgalactosaminyltransferase 3 (GalNAc-T3))
- gdf3 (growth differentiation factor 3)
- gspt1l (G1 to S phase transition 1, like)
- hcfc1a (host cell factor C1a)
- hells (helicase, lymphoid specific)
- hmmr (hyaluronan mediated motility receptor)
- irag2 (inositol 1,4,5-triphosphate receptor associated 2)
- itga6b (integrin subunit alpha 6b)
- itpr3 (inositol 1,4,5-trisphosphate receptor, type 3)
- jmjd6 (jumonji domain containing 6, arginine demethylase and lysine hydroxylase)
- kif11 (kinesin family member 11)
- klf4 (KLF transcription factor 4)
- lnx2b (ligand of numb-protein X 2b)
- mid1ip1l (MID1 interacting protein 1, like)
- mtrex (Mtr4 exosome RNA helicase)
- myh9a (myosin, heavy chain 9a, non-muscle)
- mylipa (myosin regulatory light chain interacting protein a)
- nanog (nanog homeobox)
- ncapd2 (non-SMC condensin I complex, subunit D2)
- ncaph (non-SMC condensin I complex, subunit H)
- ninl (ninein-like)
- nus1 (NUS1 dehydrodolichyl diphosphate synthase subunit)
- pak4 (p21 protein (Cdc42/Rac)-activated kinase 4)
- pard6gb (par-6 family cell polarity regulator gamma b)
- plk1 (polo-like kinase 1 (Drosophila))
- plxnb2a.1 (plexin b2a, tandem duplicate 1)
- prmt6 (protein arginine methyltransferase 6)
- pwp2h (PWP2 small subunit processome component)
- rab8a (RAB8A, member RAS oncogene family)
- rac1a (Rac family small GTPase 1a)
- racgap1 (Rac GTPase activating protein 1)
- rbpja (recombination signal binding protein for immunoglobulin kappa J region a)
- rock2a (rho-associated, coiled-coil containing protein kinase 2a)
- ror2 (receptor tyrosine kinase-like orphan receptor 2)
- rrm2 (ribonucleotide reductase M2 polypeptide)
- sass6 (SAS-6 centriolar assembly protein)
- slc25a25a (solute carrier family 25 member 25a)
- smarca4a (SWI/SNF related BAF chromatin remodeling complex subunit ATPase 4a)
- sox11b (SRY-box transcription factor 11b)
- sox19b (SRY-box transcription factor 19b)
- st14a (ST14 transmembrane serine protease matriptase a)
- tjp3 (tight junction protein 3)
- tmprss4a (transmembrane serine protease 4a)
- tnpo2a (transportin 2a)
- top2a (DNA topoisomerase II alpha)
- uhrf1 (ubiquitin-like with PHD and ring finger domains 1)
- urb2 (URB2 ribosome biogenesis homolog)
- vclb (vinculin b)
- wdr43 (WD repeat domain 43)
